inositol biosynthetic process (GO:0006021)
Homo sapiens, miEAA, GO Annotations indirect mature

microRNAs (2):
hsa-miR-320a-3p, hsa-miR-197-3p
